# Elevated expression in Loop of henle epithelial cells (cell type) (part 1 of 2)

Organism: Homo sapiens
Source: Human Protein Atlas

Genes (707):
- A1BG: (cell type enhanced, 3.6 nCPM)
- A4GALT: (cell type enhanced, 17.7 nCPM)
- ABO: (cell type enhanced, 62.0 nCPM)
- AC011043.1: (cell type enhanced, 12.9 nCPM)
- ACACA: (cell type enhanced, 179.5 nCPM)
- ACTN4: (cell type enhanced, 206.1 nCPM)
- ACTR3C (actin related protein 3C): (cell type enhanced, 159.4 nCPM)
- ADAMTS13: (cell type enhanced, 9.0 nCPM)
- ADAMTS15: (cell type enhanced, 37.7 nCPM)
- ADAMTS16: (cell type enhanced, 59.7 nCPM)
- ADCY5: (cell type enhanced, 140.6 nCPM)
- ADGRL1: (cell type enhanced, 19.8 nCPM)
- ADHFE1: (cell type enhanced, 50.7 nCPM)
- AGAP5: (cell type enhanced, 15.4 nCPM)
- AGAP6 (ArfGAP with GTPase domain, ankyrin repeat and PH domain 6): (cell type enhanced, 31.1 nCPM)
- AGAP9: (cell type enhanced, 29.8 nCPM)
- AGPAT1 (1-acylglycerol-3-phosphate O-acyltransferase 1): (cell type enhanced, 9.1 nCPM)
- AGRN: (cell type enhanced, 55.6 nCPM)
- AJAP1: (cell type enhanced, 55.6 nCPM)
- ALKBH6: (cell type enhanced, 3.7 nCPM)
- AMOTL2: (cell type enhanced, 25.5 nCPM)
- ANAPC10: (cell type enhanced, 68.9 nCPM)
- ANKRD45: (cell type enhanced, 4.8 nCPM)
- AP1S3: (cell type enhanced, 150.1 nCPM)
- AP2A2: (cell type enhanced, 127.4 nCPM)
- ARHGAP11B: (cell type enhanced, 3.2 nCPM)
- ARHGAP17: (cell type enhanced, 49.6 nCPM)
- ARHGAP27: (cell type enhanced, 14.2 nCPM)
- ARHGAP29: (cell type enhanced, 487.9 nCPM)
- ARHGAP6 (Rho GTPase activating protein 6): (cell type enhanced, 984.8 nCPM)
- ARHGEF35: (cell type enhanced, 3.8 nCPM)
- ARHGEF38: (cell type enhanced, 228.9 nCPM)
- ARHGEF5: (cell type enhanced, 15.5 nCPM)
- ARL17A: (cell type enhanced, 38.2 nCPM)
- ARL17B: (cell type enhanced, 131.4 nCPM)
- ARMCX5: (group enriched, 5.3 nCPM)
- ASAP3: (cell type enhanced, 35.3 nCPM)
- ASF1B (anti-silencing function 1B histone chaperone): (cell type enhanced, 1.3 nCPM)
- ASNS: (cell type enhanced, 9.8 nCPM)
- ATAT1: (cell type enhanced, 17.6 nCPM)
- ATF6B: (cell type enhanced, 27.4 nCPM)
- ATP6V0A4: (cell type enhanced, 161.4 nCPM)
- B3GALNT2: (cell type enhanced, 44.5 nCPM)
- B3GALT4: (cell type enhanced, 5.5 nCPM)
- BBOX1 (gamma-butyrobetaine hydroxylase 1): (cell type enhanced, 159.8 nCPM)
- BCAR1: (cell type enhanced, 39.3 nCPM)
- BCL2L14: (cell type enhanced, 40.2 nCPM)
- BDH1: (cell type enhanced, 53.8 nCPM)
- BHMT2: (cell type enhanced, 86.1 nCPM)
- BICC1: (cell type enhanced, 1486.4 nCPM)
- BICDL1: (cell type enhanced, 563.6 nCPM)
- BMP6: (cell type enhanced, 110.3 nCPM)
- BORCS5: (cell type enhanced, 39.3 nCPM)
- BORCS8-MEF2B (BORCS8-MEF2B readthrough): (group enriched, 7.5 nCPM)
- BSND: (cell type enhanced, 14.6 nCPM)
- BTBD7: (cell type enhanced, 181.4 nCPM)
- C17orf78: (cell type enhanced, 1.8 nCPM)
- C1GALT1C1 (C1GALT1 specific chaperone 1): (cell type enhanced, 5.1 nCPM)
- C1RL: (cell type enhanced, 39.5 nCPM)
- C2: (cell type enhanced, 8.5 nCPM)
- C6orf47: (cell type enhanced, 4.1 nCPM)
- CA12: (cell type enhanced, 441.2 nCPM)
- CACFD1: (cell type enhanced, 8.6 nCPM)
- CACNA1H: (cell type enhanced, 35.1 nCPM)
- CACNA2D3: (cell type enhanced, 1054.9 nCPM)
- CALCR: (cell type enhanced, 131.4 nCPM)
- CASP8AP2: (cell type enhanced, 48.1 nCPM)
- CASR: (group enriched, 537.7 nCPM)
- CATSPERB: (cell type enhanced, 29.6 nCPM)
- CBY3: (cell type enhanced, 2.0 nCPM)
- CC2D1A: (cell type enhanced, 26.2 nCPM)
- CCDC125: (cell type enhanced, 56.3 nCPM)
- CCDC13: (cell type enhanced, 7.5 nCPM)
- CCDC148: (cell type enhanced, 388.9 nCPM)
- CCDC178 (coiled-coil domain containing 178): (cell type enhanced, 144.1 nCPM)
- CCDC180: (cell type enhanced, 12.6 nCPM)
- CCDC198: (cell type enhanced, 229.7 nCPM)
- CCDC71L: (cell type enhanced, 8.6 nCPM)
- CCNP: (cell type enhanced, 37.1 nCPM)
- CCPG1: (cell type enhanced, 107.7 nCPM)
- CCR6: (cell type enhanced, 2.0 nCPM)
- CCSER1: (cell type enhanced, 1920.5 nCPM)
- CDH16: (cell type enhanced, 114.8 nCPM)
- CDK3: (cell type enhanced, 6.2 nCPM)
- CDKL1: (cell type enhanced, 237.4 nCPM)
- CDKL2: (cell type enhanced, 73.1 nCPM)
- CDKL3: (cell type enhanced, 47.2 nCPM)
- CDR2: (cell type enhanced, 296.1 nCPM)
- CENATAC: (cell type enhanced, 66.7 nCPM)
- CEP43: (cell type enhanced, 73.8 nCPM)
- CEP63: (cell type enhanced, 54.9 nCPM)
- CFAP221 (cilia and flagella associated protein 221): (cell type enhanced, 209.4 nCPM)
- CGNL1: (cell type enhanced, 963.8 nCPM)
- CHD1L (chromodomain helicase DNA binding protein 1 like): (cell type enhanced, 32.8 nCPM)
- CHRFAM7A: (group enriched, 4.1 nCPM)
- CHRNB1: (cell type enhanced, 3.4 nCPM)
- CHTF8: (cell type enhanced, 23.7 nCPM)
- CLCN5: (cell type enhanced, 447.2 nCPM)
- CLCNKA: (cell type enhanced, 187.8 nCPM)
- CLCNKB: (group enriched, 97.7 nCPM)
- CLDN10: (cell type enhanced, 180.6 nCPM)
- CLDN12: (cell type enhanced, 34.3 nCPM)
- CLDN14: (cell type enhanced, 117.7 nCPM)
- CLDN16: (cell type enhanced, 89.9 nCPM)
- CLK2 (CDC like kinase 2): (cell type enhanced, 18.4 nCPM)
- CLSTN3 (calsyntenin 3): (cell type enhanced, 18.7 nCPM)
- CLTRN: (cell type enhanced, 10.5 nCPM)
- CNKSR3: (cell type enhanced, 258.7 nCPM)
- CNTNAP4 (contactin associated protein family member 4): (cell type enhanced, 1.6 nCPM)
- COBLL1 (cordon-bleu WH2 repeat protein like 1): (cell type enhanced, 1534.0 nCPM)
- COG5: (cell type enhanced, 179.2 nCPM)
- COL26A1: (cell type enhanced, 108.8 nCPM)
- COL4A3: (cell type enhanced, 596.3 nCPM)
- COL4A4: (cell type enhanced, 362.4 nCPM)
- COLEC10: (cell type enhanced, 78.3 nCPM)
- COQ8A: (cell type enhanced, 29.5 nCPM)
- COX15: (cell type enhanced, 23.1 nCPM)
- CRELD1: (cell type enhanced, 20.3 nCPM)
- CRIPTO: (cell type enhanced, 3.5 nCPM)
- CRK (CRK proto-oncogene, adaptor protein): (cell type enhanced, 61.3 nCPM)
- CRLS1: (cell type enhanced, 64.2 nCPM)
- CRMP1: (cell type enhanced, 84.2 nCPM)
- CTAGE1: (group enriched, 2.3 nCPM)
- CTIF: (cell type enhanced, 104.6 nCPM)
- CTSO: (cell type enhanced, 17.6 nCPM)
- CYFIP2: (cell type enhanced, 519.8 nCPM)
- CYP24A1: (cell type enhanced, 42.9 nCPM)
- CYS1: (cell type enhanced, 177.9 nCPM)
- DCAF15: (cell type enhanced, 8.3 nCPM)
- DCAF7: (cell type enhanced, 72.9 nCPM)
- DCDC2: (cell type enhanced, 373.0 nCPM)
- DCP1B: (cell type enhanced, 40.4 nCPM)
- DDR1: (cell type enhanced, 36.4 nCPM)
- DDTL: (cell type enhanced, 1.0 nCPM)
- DDX51: (cell type enhanced, 9.8 nCPM)
- DECR2: (cell type enhanced, 5.2 nCPM)
- DEMA1: (cell type enhanced, 16.5 nCPM)
- DENND11: (cell type enhanced, 36.1 nCPM)
- DENND2A: (cell type enhanced, 226.1 nCPM)
- DEPTOR (DEP domain containing MTOR interacting protein): (cell type enhanced, 578.3 nCPM)
- DET1: (cell type enhanced, 30.5 nCPM)
- DHFR: (cell type enhanced, 307.4 nCPM)
- DHRS11: (cell type enhanced, 6.8 nCPM)
- DHRS4L2: (cell type enhanced, 13.3 nCPM)
- DLG5: (cell type enhanced, 59.3 nCPM)
- DLL1: (cell type enhanced, 9.9 nCPM)
- DMGDH: (cell type enhanced, 156.3 nCPM)
- DNAAF4: (cell type enhanced, 51.9 nCPM)
- DNAJA3: (cell type enhanced, 24.5 nCPM)
- DNAJC11: (cell type enhanced, 145.7 nCPM)
- DNAJC28: (cell type enhanced, 3.3 nCPM)
- DOCK1: (cell type enhanced, 638.8 nCPM)
- DSCAML1: (cell type enhanced, 399.1 nCPM)
- DUS4L: (cell type enhanced, 7.6 nCPM)
- DUSP14: (cell type enhanced, 4.6 nCPM)
- DUSP16: (cell type enhanced, 54.2 nCPM)
- DYRK1B (dual specificity tyrosine phosphorylation regulated kinase 1B): (cell type enhanced, 8.9 nCPM)
- EBP: (cell type enhanced, 8.3 nCPM)
- EEFSEC: (cell type enhanced, 52.7 nCPM)
- EFHD1 (EF-hand domain family member D1): (cell type enhanced, 281.4 nCPM)
- EGLN1: (cell type enhanced, 71.3 nCPM)
- EIF4E3: (cell type enhanced, 26.4 nCPM)
- ELFN2: (group enriched, 5.2 nCPM)
- ENAM: (cell type enhanced, 7.9 nCPM)
- ENOX1: (cell type enhanced, 338.1 nCPM)
- ENSG00000250349: (group enriched, 45.5 nCPM)
- ENSG00000251357: (cell type enhanced, 4.3 nCPM)
- ENSG00000254692: (group enriched, 17.5 nCPM)
- ENSG00000258691: (cell type enhanced, 8.2 nCPM)
- ENSG00000259066: (cell type enhanced, 5.4 nCPM)
- ENSG00000259371: (group enriched, 1.9 nCPM)
- ENSG00000267179: (cell type enhanced, 10.9 nCPM)
- ENSG00000269547: (cell type enhanced, 4.2 nCPM)
- ENSG00000281039: (cell type enhanced, 45.1 nCPM)
- ENSG00000282278: (cell type enhanced, 512.8 nCPM)
- ENSG00000283149: (cell type enhanced, 5.7 nCPM)
- ENSG00000283809: (cell type enhanced, 5.6 nCPM)
- ENSG00000285085: (cell type enhanced, 1.3 nCPM)
- ENSG00000285253: (cell type enhanced, 41.3 nCPM)
- ENSG00000285330: (cell type enhanced, 7.4 nCPM)
- ENTREP3: (cell type enhanced, 6.2 nCPM)
- EPB41L1: (cell type enhanced, 288.0 nCPM)
- EPCIP: (group enriched, 37.4 nCPM)
- EPHA1: (cell type enhanced, 5.0 nCPM)
- ERBB4: (cell type enhanced, 3889.2 nCPM)
- ESRRB (estrogen related receptor beta): (group enriched, 497.0 nCPM)
- ESRRG: (cell type enhanced, 3812.1 nCPM)
- EVC: (cell type enhanced, 216.8 nCPM)
- EVC2 (EvC ciliary complex subunit 2): (cell type enhanced, 58.1 nCPM)
- EVPLL: (cell type enhanced, 1.7 nCPM)
- EXOSC4: (cell type enhanced, 2.8 nCPM)
- F11: (cell type enhanced, 42.5 nCPM)
- FAM131C: (cell type enhanced, 16.4 nCPM)
- FAM167A (family with sequence similarity 167 member A): (cell type enhanced, 8.6 nCPM)
- FAM171A1: (cell type enhanced, 207.8 nCPM)
- FAM220A: (cell type enhanced, 4.6 nCPM)
- FAM50B: (cell type enhanced, 2.1 nCPM)
- FAM86B1: (cell type enhanced, 2.1 nCPM)
- FAN1: (cell type enhanced, 43.7 nCPM)
- FARP1: (cell type enhanced, 703.2 nCPM)
- FBXO17: (cell type enhanced, 88.7 nCPM)
- FGF11: (cell type enhanced, 4.5 nCPM)
- FGF9: (cell type enhanced, 77.0 nCPM)
- FIGNL2: (cell type enhanced, 26.0 nCPM)
- FNDC9: (cell type enhanced, 1.9 nCPM)
- FOXO6: (cell type enhanced, 2.3 nCPM)
- FOXP2: (cell type enhanced, 691.4 nCPM)
- FRAS1: (cell type enhanced, 459.5 nCPM)
- FREM2: (cell type enhanced, 91.6 nCPM)
- FRK (fyn related Src family tyrosine kinase): (cell type enhanced, 133.9 nCPM)
- FXYD6-FXYD2: (group enriched, 26.2 nCPM)
- GAL3ST1: (cell type enhanced, 24.0 nCPM)
- GALNT14: (cell type enhanced, 334.2 nCPM)
- GALNT18: (cell type enhanced, 369.0 nCPM)
- GALNT9: (cell type enhanced, 30.0 nCPM)
- GBA1: (cell type enhanced, 11.0 nCPM)
- GCGR: (group enriched, 25.2 nCPM)
- GCNT2: (group enriched, 265.8 nCPM)
- GDF7: (cell type enhanced, 10.8 nCPM)
- GGACT (gamma-glutamylamine cyclotransferase): (cell type enhanced, 22.2 nCPM)
- GGT1: (cell type enhanced, 16.0 nCPM)
- GLIS2: (cell type enhanced, 22.3 nCPM)
- GLS2: (group enriched, 7.0 nCPM)
- GLUD2: (cell type enhanced, 1.6 nCPM)
- GNAI1: (cell type enhanced, 253.1 nCPM)
- GOLGA6L4 (golgin A6 family like 4): (cell type enhanced, 3.9 nCPM)
- GOLGA6L9: (cell type enhanced, 6.0 nCPM)
- GOLGA8M: (cell type enhanced, 7.1 nCPM)
- GOLGA8N: (cell type enhanced, 11.3 nCPM)
- GP6: (cell type enhanced, 5.8 nCPM)
- GPC4: (cell type enhanced, 83.7 nCPM)
- GPC5: (cell type enhanced, 1355.5 nCPM)
- GPRASP1: (cell type enhanced, 8.1 nCPM)
- GPRASP3: (cell type enhanced, 13.1 nCPM)
- GRB14: (cell type enhanced, 161.5 nCPM)
- GSTT2B: (cell type enhanced, 6.8 nCPM)
- GTF2H2: (cell type enhanced, 37.9 nCPM)
- GTF2H2C: (cell type enhanced, 48.7 nCPM)
- GTF2IRD2: (cell type enhanced, 40.7 nCPM)
- GYS2: (cell type enhanced, 2.3 nCPM)
- HCN3: (cell type enhanced, 2.2 nCPM)
- HDAC8: (cell type enhanced, 202.5 nCPM)
- HERC2: (cell type enhanced, 180.3 nCPM)
- HERC3: (cell type enhanced, 51.1 nCPM)
- HHAT: (cell type enhanced, 52.5 nCPM)
- HIGD1C: (cell type enhanced, 3.3 nCPM)
- HIP1: (cell type enhanced, 870.4 nCPM)
- HLA-DOA (major histocompatibility complex, class II, DO alpha): (cell type enhanced, 1.6 nCPM)
- HNF1B: (group enriched, 254.6 nCPM)
- HNRNPA1L2: (cell type enhanced, 3.4 nCPM)
- HOXA3: (cell type enhanced, 62.5 nCPM)
- HOXB3: (cell type enhanced, 245.1 nCPM)
- HOXB6: (cell type enhanced, 2.7 nCPM)
- HOXC4: (cell type enhanced, 32.8 nCPM)
- HOXD10: (cell type enhanced, 56.0 nCPM)
- HOXD3: (cell type enhanced, 81.3 nCPM)
- HOXD9: (cell type enhanced, 19.6 nCPM)
- HPN: (cell type enhanced, 150.4 nCPM)
- HS6ST2: (cell type enhanced, 223.8 nCPM)
- HSF1: (cell type enhanced, 36.4 nCPM)
- HUNK: (cell type enhanced, 84.8 nCPM)
- IBTK: (cell type enhanced, 100.4 nCPM)
- IFRD1: (cell type enhanced, 72.6 nCPM)
- IL17RC (interleukin 17 receptor C): (cell type enhanced, 11.7 nCPM)
- IL27RA: (cell type enhanced, 4.4 nCPM)
- INO80D: (cell type enhanced, 103.5 nCPM)
- INTS3: (cell type enhanced, 60.1 nCPM)
- IPCEF1: (cell type enhanced, 179.4 nCPM)
- IPO4: (cell type enhanced, 1.2 nCPM)
- IQANK1: (cell type enhanced, 17.2 nCPM)
- IRF6: (cell type enhanced, 8.7 nCPM)
- IRX1: (cell type enhanced, 27.5 nCPM)
- ITCH: (cell type enhanced, 180.7 nCPM)
- ITGB6: (cell type enhanced, 447.4 nCPM)
- ITPK1: (cell type enhanced, 62.7 nCPM)
- KANSL1: (cell type enhanced, 515.3 nCPM)
- KAT6B: (cell type enhanced, 164.0 nCPM)
- KATNAL2: (cell type enhanced, 114.8 nCPM)
- KAZN: (cell type enhanced, 1595.7 nCPM)
- KBTBD11: (cell type enhanced, 22.8 nCPM)
- KBTBD4: (cell type enhanced, 4.6 nCPM)
- KCNIP4: (cell type enhanced, 2854.5 nCPM)
- KCNJ1: (group enriched, 159.3 nCPM)
- KCNJ16: (cell type enhanced, 481.0 nCPM)
- KCP: (cell type enhanced, 105.1 nCPM)
- KCTD1: (cell type enhanced, 309.6 nCPM)
- KCTD11: (cell type enhanced, 1.5 nCPM)
- KCTD16: (cell type enhanced, 202.6 nCPM)
- KIF12: (cell type enhanced, 93.6 nCPM)
- KIF26B (kinesin family member 26B): (cell type enhanced, 156.0 nCPM)
- KIFC3: (cell type enhanced, 289.8 nCPM)
- KLF13: (cell type enhanced, 47.4 nCPM)
- KLHDC7A (kelch domain containing 7A): (cell type enhanced, 7.1 nCPM)
- KLHL13: (cell type enhanced, 411.6 nCPM)
- KLHL14: (cell type enhanced, 79.2 nCPM)
- KLKB1: (cell type enhanced, 38.2 nCPM)
- KLRG2: (cell type enhanced, 109.4 nCPM)
- KRIT1: (group enriched, 96.4 nCPM)
- KYAT1: (cell type enhanced, 30.7 nCPM)
- L3MBTL1: (cell type enhanced, 22.7 nCPM)
- LAMA1: (cell type enhanced, 155.1 nCPM)
- LAMB1: (cell type enhanced, 245.6 nCPM)
- LAMB4 (laminin subunit beta 4): (cell type enhanced, 31.9 nCPM)
- LAT: (cell type enhanced, 7.2 nCPM)
- LENG8: (cell type enhanced, 76.5 nCPM)
- LGI2: (cell type enhanced, 22.4 nCPM)
- LGR4: (cell type enhanced, 599.3 nCPM)
- LINC02210-CRHR1 (LINC02210-CRHR1 readthrough): (group enriched, 23.8 nCPM)
- LINGO1: (cell type enhanced, 270.9 nCPM)
- LIPC: (cell type enhanced, 48.1 nCPM)
- LIX1: (cell type enhanced, 37.2 nCPM)
- LONRF1: (cell type enhanced, 43.9 nCPM)
- LRCH4: (cell type enhanced, 13.4 nCPM)
- LRP11: (cell type enhanced, 18.3 nCPM)
- LRP6 (LDL receptor related protein 6): (cell type enhanced, 152.0 nCPM)
- LRRC37A2: (cell type enhanced, 35.8 nCPM)
- LRRC37A3: (cell type enhanced, 155.1 nCPM)
- LRRC57: (cell type enhanced, 7.6 nCPM)
- LRRC61: (cell type enhanced, 13.0 nCPM)
- LRRD1: (cell type enhanced, 1.6 nCPM)
- LSM14A: (cell type enhanced, 199.4 nCPM)
- LSMEM1: (cell type enhanced, 7.7 nCPM)
- LTB: (cell type enhanced, 3.3 nCPM)
- LTB4R: (cell type enhanced, 2.8 nCPM)
- LYPD8 (LY6/PLAUR domain containing 8): (cell type enhanced, 3.9 nCPM)
- MAD1L1: (cell type enhanced, 83.0 nCPM)
- MAMDC2: (cell type enhanced, 73.7 nCPM)
- MAML1: (cell type enhanced, 30.8 nCPM)
- MANSC1: (cell type enhanced, 7.9 nCPM)
- MARCOL: (cell type enhanced, 3.5 nCPM)
- MARF1 (meiosis regulator and mRNA stability factor 1): (cell type enhanced, 44.3 nCPM)
- MARVELD2: (cell type enhanced, 43.1 nCPM)
- MAZ: (cell type enhanced, 10.7 nCPM)
- MC1R: (cell type enhanced, 5.3 nCPM)
- MCM8: (cell type enhanced, 19.1 nCPM)
- MCRIP1: (cell type enhanced, 17.6 nCPM)
- MDC1: (cell type enhanced, 21.8 nCPM)
- MECOM: (cell type enhanced, 3085.0 nCPM)
- MED18: (cell type enhanced, 2.8 nCPM)
- MED20: (cell type enhanced, 5.7 nCPM)
- MED22 (mediator complex subunit 22): (cell type enhanced, 6.0 nCPM)
- MELTF: (cell type enhanced, 50.5 nCPM)
- METRNL: (cell type enhanced, 13.5 nCPM)
- METTL9: (cell type enhanced, 54.3 nCPM)
- MFHAS1 (multifunctional ROCO family signaling regulator 1): (cell type enhanced, 322.1 nCPM)
- MGAT4B: (cell type enhanced, 17.5 nCPM)
- MICA: (cell type enhanced, 30.2 nCPM)
- MIEF2: (cell type enhanced, 7.6 nCPM)
- MLLT6: (cell type enhanced, 101.3 nCPM)
- MLXIP: (cell type enhanced, 85.1 nCPM)
- MOSMO: (cell type enhanced, 69.7 nCPM)
